Organism: Homo sapiens
Source: Harmonizome dataset DisGeNET Gene-Disease Associations
Set type: disease
Association: gene-disease associations curated from genetic association studies
Measurement: genetic association by data aggregation from genome-wide association and other genetic association studies

Genes (9):
- HOXA13 (homeobox A13)
- GATA3 (GATA binding protein 3)
- DYNC2H1 (dynein cytoplasmic 2 heavy chain 1)
- WDR35 (WD repeat domain 35)
- IFT80 (intraflagellar transport 80)
- DYNC2I2 (dynein 2 intermediate chain 2)
- DYNC2I1 (dynein 2 intermediate chain 1)
- INTU (inturned planar cell polarity protein)
- AXIN1 (axin 1)

Gene set: Congenital Duplication Of Uterus
Link: https://www.disgenet.org/browser/0/1/0/C0266393
